# NSC-693571

Organism: Homo sapiens
Source: DGIdb

Targets (7):
- FEN1 (flap structure-specific endonuclease 1): DTC
- CBX1 (chromobox 1): DTC
- ATXN2 (ataxin 2): DTC
- HSP90AA1 (heat shock protein 90 alpha family class A member 1): DTC
- KDM4A (lysine demethylase 4A): DTC
- NFE2L2 (NFE2 like bZIP transcription factor 2): DTC
- USP1 (ubiquitin specific peptidase 1): DTC
